Cell type: Loop of Henle cell, Kidney
Species: Homo sapiens
Database: CellMarker 2.0
Papers: Tubular cell and keratinocyte single-cell transcriptomics applied to lupus nephritis reveal type I IFN and fibrosis relevant pathways. Nature immunology 2019 (PMID 31110316) | Harnessing Expressed Single Nucleotide Variation and Single Cell RNA Sequencing To Define Immune Cell Chimerism in the Rejecting Kidney Transplant. Journal of the American Society of Nephrology : JASN 2020 (PMID 32669324) | A Partial Picture of the Single-Cell Transcriptomics of Human IgA Nephropathy. Frontiers in immunology 2021 (PMID 33936064)
Tissue: Kidney
Condition: normal

Marker genes (3):
- CLDN16 (claudin 16): experiment (PMID 33936064)
- SLC12A1 (solute carrier family 12 member 1): experiment (PMID 33936064)
- UMOD (uromodulin): experiment (PMID 31110316, 32669324, 33936064)
